Organism: Caenorhabditis elegans
Source: WormBase development annotations

Genes expressed at this stage: WBPaper00040986 (85):
attf-2, swsn-7, hlh-26, glp-1, mep-1, sdz-28, skr-8, his-72, ceh-21, hmg-1.2, F38C2.7, moe-3, egl-27, R144.3, egl-5, myrf-2, nhr-2, lin-13, sdz-38, lin-39, ceh-6, hlh-1, ceh-43, nob-1, ref-2,
hlh-3, ZK185.1, pes-1, mir-57, lir-2, nfyb-1, nhr-25, dve-1, tbx-11, sup-37, sdc-2, cep-1, eor-1, nhr-57, pgp-2, tbx-8, lsy-27, fkh-4, med-2, hmg-11, lin-11, tbx-37, gadr-1, pha-4, pal-1,
end-3, F16B12.6, aptf-4, lin-26, T22C8.3, cnd-1, dsl-1, tps-2, tbx-35, isw-1, cwn-1, ceh-32, tbx-38, alr-1, F21D5.9, ceh-36, cdc-5L, die-1, ceh-27, pbrm-1, mml-1, elt-7, lin-1, eef-1A.1, hsp-3,
elt-6, tlp-1, B0310.2, sma-9, sea-1, ref-1, hnd-1, nhr-69, dpl-1, unc-130

Life stage: 147 min post first-cleavage Ce
The time period encompassing the 147th minute post first cleavage at 20 Centigrade with respect to Sulston's lineage tree.
Identifier: WBls:0000258
Parent terms: is a occurrent; is a C. elegans life stage occurring during gastrulation; part of gastrulating embryo Ce
